ketoprofen
Homo sapiens, DSigDB

Evidence: approved drug, PubChem bioassay activity

Targets (6):
- ABCB1 (ATP binding cassette subfamily B member 1)
- CFTR (CF transmembrane conductance regulator)
- GOPC (golgi associated PDZ and coiled-coil motif containing)
- PMP22 (peripheral myelin protein 22): Potency 23.9341 uM
- PTGS1 (prostaglandin-endoperoxide synthase 1): IC50 0.014 uM; IC50 0.33 uM
- PTGS2 (prostaglandin-endoperoxide synthase 2): IC50 0.69 uM; IC50 0.785 uM
